Organism: Homo sapiens
Source: Rat Genome Database disease ontology annotations
Evidence codes: EXP inferred from experiment; IAGP association of genotype and phenotype

Genes annotated directly (5):
- MEF2C (myocyte enhancer factor 2C): IAGP from ClinVar PMID:25741868
- AHR (aryl hydrocarbon receptor): EXP from CTD PMID:21115475
- VAV3 (vav guanine nucleotide exchange factor 3): EXP from CTD PMID:21115475
- TCF4 (transcription factor 4): IAGP from ClinVar
- LPL (lipoprotein lipase): IAGP from ClinVar PMID:23357145

Further genes annotated to more specific terms (4):
- CNTNAP2 (contactin associated protein 2)
- H1-4 (H1.4 linker histone, cluster member)
- LAS1L (LAS1 like ribosome biogenesis factor)
- NRXN1 (neurexin 1)

Disease: Hyperventilation
A pulmonary ventilation rate faster than is metabolically necessary for the exchange of gases. It is the result of an increased frequency of breathing, an increased tidal volume, or a combination of both. It causes an excess intake of oxygen and the blowing off of carbon dioxide.
Identifier: DOID:9006680
Synonyms: hyperventilations
Parent terms: is a Respiratory Signs and Symptoms; is a Respiration Disorders
Child terms with annotated genes: Pitt-Hopkins syndrome (4); Respiratory Alkalosis (1)
